microRNA set: Mast4
Species: Mus musculus
Database: miEAA, NPInter mature

microRNAs (20):
- mmu-miR-29b-3p
- mmu-miR-29c-3p
- mmu-miR-680
- mmu-miR-669b-5p
- mmu-miR-876-3p
- mmu-miR-691
- mmu-miR-181a-5p
- mmu-miR-673-3p
- mmu-miR-181d-5p
- mmu-miR-690
- mmu-miR-879-3p
- mmu-miR-23b-3p
- mmu-miR-181c-5p
- mmu-miR-1192
- mmu-miR-29a-3p
- mmu-miR-181b-5p
- mmu-miR-145a-3p
- mmu-miR-692
- mmu-miR-133a-3p
- mmu-miR-23a-3p
